CDK10 (cyclin dependent kinase 10)
Homo sapiens, KEA3, The Kinase Library library

Content: substrates predicted from peptide-array kinase motifs

Predicted substrates (681):
FILIP1, SH3PXD2B, CDK13, EFHC2, KIAA1671, BCOR, ABRA, CRACD, HIVEP1, PCF11, HEPACAM, CIT, CEP170B, SOX18, SUDS3, GLI3, TRA2B, TACC2, KCNAB2, XIAP, RIN2, ERF, DYNC1LI2, ATXN2, DOP1B,
MISP3, TBX21, CCDC97, CRY2, IL1RAP, ITCH, AKAP17A, NCOA1, HTT, DYNC1LI1, RNF5, HSPA12B, CXCL16, PPP1R1C, CROCC, PERM1, WDFY4, AKIRIN2, LSM11, TNS1, AUTS2, TRPC6, CHMP7, NCOR2, FOXM1,
PKN3, SHROOM2, FOXP1, PEAR1, CEP41, INO80E, PTPRF, GFI1, CREBZF, KDM2B, UHRF1, ZKSCAN4, OPHN1, NACA, CLASP2, PROB1, ARHGAP45, SCNN1A, PEAK1, RNPS1, ASH1L, EFNB2, CRTC1, CETN2, PRICKLE3,
TJAP1, TRIM3, HIVEP3, CDKL5, AMOTL2, ZDHHC8, PIANP, ULK1, TJP1, FAM111A, RBM4, ARHGAP23, BOP1, SON, RBM39, TSSC4, TET3, GSTA3, HEXIM1, EXPH5, KIF20A, MAP7D1, ZCCHC8, RAVER1, CDK11B,
TJP3, MECP2, HOXA4, THRAP3, KRI1, BBC3, RLIM, HIVEP2, PPP1R3D, SMN1, SRSF2, ZBTB48, CRCP, MKI67, EMSY, ARID4A, LBR, RBBP6, HASPIN, TMPRSS13, CASP7, APC, EVPL, WIPF1, PKN1,
BCLAF3, TMC8, PLCH1, GIGYF2, RUSC2, SAC3D1, CHD4, INO80C, RGPD1, E2F4, MTUS2, CCDC74B, HNRNPU, FGD4, NCKAP5L, KANK3, RAB44, PRAG1, EPS8L3, UBR5, AKIRIN1, CCDC137, NFATC4, DCAF1, ANKRD34A,
ADRB1, DPYSL3, ANK2, SRRM3, USP20, HNRNPUL1, PRRC2A, IQCE, BCL7C, SCAF1, PGR, RASL11A, ARHGAP4, DCP1A, SNPH, CDKN2AIP, KCNQ3, ARHGAP39, MPHOSPH9, SH3BP1, METTL14, CBARP, CNOT10, ZNF219, PHF6,
HNRNPA3, SETD2, INTS3, WIZ, CNOT2, ZNF324, KIAA1217, GTF3C2, ANAPC1, TBC1D14, NOLC1, PAK6, KMT2E, MED9, YTHDC2, MAP1B, ZFC3H1, FAM110B, PTPN7, PPRC1, POM121C, MADD, TANC2, ANO2, MAP1A,
NKX2-2, CWC22, DNM3, SRSF11, SIPA1, TRIM59, ATRX, MAPT, NFATC3, REV3L, MAP2K1, TRIP10, ELL, PPP1R1A, GON7, GSTA2, MACF1, BRME1, XAF1, SIPA1L2, EOMES, DDX23, MCRIP1, TRIM2, DCUN1D5,
CDT1, KIF19, UCKL1, FBF1, MATR3, NAPRT, PRM2, KMT2A, MAGED2, CACNA1H, KCTD2, ZFPM1, SLX4, MAP3K6, COL4A2, SRCAP, NFATC2IP, DCBLD1, CDC6, RBM27, PPP1R18, CDC42BPB, SLAIN2, UBR4, TACSTD2,
BAG3, CCDC86, DCP1B, CCDC88A, DST, RAB4A, RIMBP2, NSMCE4A, LMOD2, SLF2, TUFT1, CENPT, DNM2, RABEPK, PLEKHM1, USP24, TGFB1I1, USP30, SSB, ANKRD13D, ZNF212, SPTBN1, CASKIN1, PCM1, SYNPO,
PEG10, WDR47, FGD1, ZMYND8, ATXN2L, PPFIA1, RPS6KB2, ZNF598, CDCA5, FNDC3B, H1-4, KANSL3, SUPT6H, OTUD5, ATN1, MYBL2, HELZ, MYC, CENPA, PHLDB1, CEP135, SMG7, SSR1, ZNF318, LMNB2,
DGKZ, NFRKB, SRRM2, ARL6IP6, TPX2, ARHGAP9, MTCL1, LRFN4, AFF4, H1-1, ZC3H13, IQCC, PLEKHA4, FER1L6, ANKHD1, AHNAK, RTKN, PDZD2, ZEB1, MICALL1, ZNF638, SOBP, BTBD10, GRAMD1B, CASC3,
PHF2, RIF1, RANBP2, KMT2B, RBL2, TXNRD3, SNIP1, FAM110A, NSD2, SHROOM1, HEXIM2, TERF2IP, VRK3, SLBP, ANKLE2, CDK12, NFIX, ZCCHC7, MLXIPL, APC2, ZZZ3, MACROH2A1, LSR, PAK4, ZFPL1,
MAST1, BAZ2A, MTA2, PRDM2, RBM15, MAP3K1, DNTTIP1, AKAP12, CCDC28B, ZNF414, LHX2, USH1C, OBSCN, RBL1, GAB2, LARP4, SMAP1, WNK3, INPP5E, EPOP, MCF2L, NCOA5, BAZ1B, USB1, CSTPP1,
MICALL2, PPL, CTNND1, RBM14, CHERP, MT-ATP8, KCNH2, UBTF, ATXN7, CABLES1, UBA6, NFAT5, OIP5, SCAF11, ARHGEF16, CAMSAP3, RBMXL1, TICRR, NLGN2, RAB11FIP2, PKMYT1, NFATC1, KAT6B, FAM178B, SPEG,
PCNT, LIG3, CLASRP, GATA1, DLG5, PCNX3, RPL23A, SORBS3, HMGXB4, NFX1, CDK11A, ENOX2, GAS2L1, LIN9, PRR12, CIC, GSTA1, EXO1, PPP1R13L, ERMP1, MAST3, EPC1, PTPN3, LYSMD2, COIL,
PARVB, PBRM1, MAGI3, PLEKHG5, ANKRD17, RGS14, ZNF532, PDE3B, SETD1A, TBKBP1, COBLL1, SLC25A11, EIF4E2, USP6NL, SACK1H, NAV1, ZNF608, FAT2, ASAP1, BRF2, DGAT1, ATP2C1, SYNE4, AXIN1, CCDC9,
XIRP2, PITPNM2, MORC2, PPP1R1B, UBXN7, SMAP2, CEP131, OXSR1, HUWE1, SRSF10, KIF18A, GAB1, MSL3, KIF13B, RBMX2, TNIP1, BICC1, SMARCC2, PPP1R35, MTX1, CCDC74A, ACIN1, PML, LARP1, SHANK3,
PTK2, NEK1, NKX2-4, KHNYN, VIRMA, POM121, MVB12B, DROSHA, NBEA, GTF2I, ZNF777, FOXQ1, TMIGD2, BEST3, RGPD4, TRIP11, GPRIN1, KLHDC4, MPLKIP, ENOX1, CHAF1B, GSS, TTN, KATNA1, DNM1,
GSE1, SRSF1, TAF4, AMPH, MICAL3, GORASP1, ESPL1, WDR4, SMARCC1, NPAT, SMN2, H1-2, FZR1, JMJD1C, BRAF, RPAP1, KAT8, TRA2A, KCNB1, AP3D1, RPS6KB1, KMT2D, TRIP12, TNRC6B, RAB42,
FAT4, CCDC8, POLR2B, GLCCI1, AKAP13, NAPG, SH3PXD2A, SUV39H1, MSL3B, GRAMD2B, ITPKB, ELMO1, TNK2, CENPF, SYNPO2L, MYO9B, PLEKHG2, PROSER3, PAXX, CT83, FRS2, ATAD2, THEMIS, WRNIP1, ZSWIM8,
NCOA2, SRRM1, CPEB4, TPRG1L, PLEKHA6, NHSL1, RBM10, SPAG1, PHF20, RFC1, CDR2, INF2, HMGA1, TCEA3, MMP14, CEP350, RPAIN, REXO1, CDK5R2, IFI16, ITPRID2, RCC1, ANKRD34B, IRS4, RBM8A,
FAM117B, ARAF, ZNF268, SRRT, PRP4K, SPEN, NOM1, TP53BP1, FBRS, PHACTR3, IFRD1, PRDM1, PPP1R9B, PRC1, ZNF629, MAP3K11, ZFP36, CARHSP1, SRSF8, MAST4, PALLD, SCNM1, RGPD2, NIPBL, ZFP91,
RGPD3, YIPF1, ZC3H12A, PRR36, TGIF1, NOP9, ATXN7L2, SLC12A9, STMN2, TNFRSF1A, NUSAP1, CLINT1, NUMA1, H1-5, TRIOBP, UBAC1, USP21, CCDC6, ZNF592, CYS1, UBN2, CCDC61, MED13, FANCE, GPR162,
IRF2BPL, MYOM1, PHF3, CAP1, PRR14, RASAL2, TRIO, UBXN2B, NECTIN2, CHAMP1, FOXO1, RMI2, MPRIP, FHIP1B, NKX2-1, P2RY2, PTPRU, RB1, RGL3, PHRF1, SYN1, PHLPP1, HAUS6, PCDH1, PHF1,
PELP1, BTBD7, DNTTIP2, CGAS, IPO4, POLR1F, KCTD14, ARHGEF40, TH, EMD, MDC1, ZC3H18, COL14A1, KALRN, FOXO3, PRKAG2, DDHD1, TANC1, CPAP, SACK1B, HERC2, MAP2, ENDOV, HPS3, TPR,
CNTLN, CIRSR, KIF1C, SHKBP1, DNMBP, CELSR3
